# 16849538-Table1a

Organism: Homo sapiens
Source: Harmonizome dataset GeneSigDB Published Gene Signatures
Set type: PubMedID
Association: gene-PubMedID associations by PubMedID of publication reporting gene signature
Measurement: association by data aggregation

Genes (22):
- ADAMTS2 (ADAM metallopeptidase with thrombospondin type 1 motif 2)
- AKR7A2 (aldo-keto reductase family 7 member A2)
- CEBPA (CCAAT enhancer binding protein alpha)
- CHD3 (chromodomain helicase DNA binding protein 3)
- CREBBP (CREB binding lysine acetyltransferase)
- DAP (death associated protein)
- DDB2 (damage specific DNA binding protein 2)
- FLT3 (fms related receptor tyrosine kinase 3)
- GGA2 (golgi associated, gamma adaptin ear containing, ARF binding protein 2)
- HOXA9 (homeobox A9)
- IRAK1 (interleukin 1 receptor associated kinase 1)
- ITGA7 (integrin subunit alpha 7)
- LGALS3 (galectin 3)
- LMO2 (LIM domain only 2)
- PPARG (peroxisome proliferator activated receptor gamma)
- PRL (prolactin)
- RET (ret proto-oncogene)
- S100A11 (S100 calcium binding protein A11)
- SATB1 (SATB homeobox 1)
- STAT5A (signal transducer and activator of transcription 5A)
- STAT5B (signal transducer and activator of transcription 5B)
- SURF1 (SURF1 cytochrome c oxidase assembly factor)

Study: PMID:16849538
Link: http://genesigdb.org/genesigdb/signaturedetail.jsp?signatureId=16849538-Table1a
